Organism: Homo sapiens
Source: Enrichr library Rummagene signatures
Set type: gene sets mined from supplementary tables of open-access papers
Resource: https://rummagene.com/

Labelled down (112):
ABCG1, ABCG2, ABLIM1, ADAMTS15, ADAMTS17, AFAP1L2, APLNR, CABLES1, CACHD1, CACNA1E, CACNA1I, CCDC141, CCL26, CCN4, CDH11, CHST2, CITED1, COLEC12, COLGALT2, COX7B, CREB5, CRHR1, CXCR4, DIO3, DLC1,
EDAR, ENTREP1, EOGT, EPHA4, EVX1, FAT2, FBLN7, FGF17, FGF3, FGF8, FOXC1, GALNT10, GFOD1, GMPR, GRIN2A, GSTM3, HAPLN1, HAS2, HES7, HHIPL2, HOXA2, HOXB1, HOXB7, HOXD3, IFFO2,
ITPR1, KCNJ3, KCNJ5, KIF26B, LDLRAD4, LEF1, LINC02210-CRHR1, MEIS2, MLLT3, MME, MSGN1, MSX1, MYOF, NAT1, NAT2, NID2, PCDH10, PCDH19, PHLDA1, PKNOX2, PLEKHG3, PLP1, PLXNA2, PPP1R14C, PRIMA1,
PRR5L, PSTPIP1, RASL11B, RASSF5, RBFOX1, RBM20, RHBDF1, RND3, RSPO3, RUNX3, SCARA5, SERPINA5, SERPINE2, SHB, SLC8A1, SLC8A3, SLCO2A1, SLIT1, SMPD3, SNAI1, SPON1, ST6GAL2, ST8SIA3, ST8SIA6, STARD8,
TBX6, TCERG1L, TENM1, TGFA, TGFBI, TMPRSS11E, UNC5C, VSTM2L, VWA2, WNT3A, WNT5A, WNT8A

Gene set: PMC9536837-elife-74263-supp7.xlsx-ATAC-RNA Seq integration-DOWN
Study: PMC9536837
